Organism: Mus musculus
Source: miEAA, miRWalk GO mature

microRNAs (2):
mmu-miR-223-3p, mmu-miR-22-3p

microRNA set: GO0002553 histamine secretion by mast cell
